Gene list: Bicarbonate transporters
Species: Homo sapiens
Database: Harmonizome dataset Reactome Pathways 2014
Link: http://www.reactome.org/PathwayBrowser/#/R-HSA-425381
Set type: pathway

Genes (9):
- SLC4A1 (solute carrier family 4 member 1 (Diego blood group))
- SLC4A10 (solute carrier family 4 member 10)
- SLC4A2 (solute carrier family 4 member 2)
- SLC4A3 (solute carrier family 4 member 3)
- SLC4A4 (solute carrier family 4 member 4)
- SLC4A5 (solute carrier family 4 member 5)
- SLC4A7 (solute carrier family 4 member 7)
- SLC4A8 (solute carrier family 4 member 8)
- SLC4A9 (solute carrier family 4 member 9)
